Set: Neutropenia
Species: Homo sapiens
Database: Harmonizome dataset DisGeNET Gene-Disease Associations
Link: https://www.disgenet.org/browser/0/1/0/C0877153
Set type: disease
Association: gene-disease associations curated from genetic association studies
Measurement: genetic association by data aggregation from genome-wide association and other genetic association studies

Genes (377):
FMO3, ARTN, MTR, CDA, RECQL4, CDAN1, IFNA2, ABCC10, ELANE, CXCL1, CDK4, UGT1A4, WDHD1, NRAS, SLC22A1, THPO, CXCL12, LOC100996717, SELP, CFI, MS4A1, DNM2, ITPA, NPM1, LAMTOR2,
HMMR, TAFAZZIN, ALK, NOTCH2, GSS, FH, CYP2C9, JPT1, LRRC8A, STX11, TNF, MPLKIP, UGT1A1, MAD2L2, EGFR, CYP39A1, PCCB, HLA-B, FANCE, MMACHC, PIK3CB, STAT3, IL7R, ABCD4, RFX5,
ERCC2, CD40, PTAFR, NR1I2, AICDA, YME1L1, PGM3, PDE4B, MMUT, HOXD13, TRAF6, UBE2A, RARA, LEF1, TFRC, SERPINB1, C3, MMAA, FLT3LG, EFL1, RRM1, BCOR, G6PC3, BRCA2, LYST,
GINS1, CYP2C19, SLC27A5, B3GAT1, PIK3CA, IFNA1, VIP, PIK3CD, TLR2, RPL26, C5, UTS2R, SLC29A1, WRAP53, FUS, CASP3, TPMT, PIK3CG, RPS17, UGT1A8, FANCG, BRCA1, CYP3A5, FCGR2B, SLC37A4,
PSTPIP1, UGT1A10, CHPT1, COG4, ATP12A, DIRAS1, N4BP2L2, HNF4A, IL11, JAGN1, PAEP, MMP2, CSF2, CD40LG, HUWE1, FLT3, IFNAR1, ELAVL1, NUDT15, IMPDH2, PXN, CXADR, KRAS, ACTB, NUMA1,
SEC61A1, GEM, TRIM13, TP63, IDUA, PPP6R2, ABO, GTF2E2, SBDS, CREBZF, MPP3, CLPB, ERBB2, TLR4, SLC35A2, ATP4A, SF3B1, SLCO1B3, STAT5B, GSTT1, ATRX, MET, AOC1, GSTP1, CD79A,
CDC42, IFNA13, PCCA, ERCC1, CES1, SLC46A1, TDP1, CTLA4, UGT1A6, PARP1, AP3D1, FCGR1A, ITGAM, PRKAR1A, MMAB, UGT1A9, FHL3, G6PC1, IRF2BP2, LMBRD1, BOC, CYP1B1, SLC7A5, C5AR1, GATA2,
ASF1A, VPS45, PARP9, PRF1, KRT20, CYP2A6, MMP9, STK4, TDP2, XRCC1, IL10, GPT, SRP54, NCAM1, CRP, IL6, CXCR4, CD177, DCTD, NOD2, PRDX1, MTX1, ZIC3, JAK1, SMARCD2,
PSMD3, ICAM1, DHFR, TFF1, HAX1, CYP3A4, HLA-DQB1, RFXAP, AGA, MCL1, PAK3, MERTK, GATA1, AP3B1, ADM, HMOX1, TFR2, FCGR3B, ACE, PDCD1, CXCL2, UMPS, HBB, MECOM, CD34,
ZBTB16, IL6R, ABCC5, FIP1L1, GTF2H5, AGRP, F3, RPL11, PTK2, UGT1A5, TCN2, TGFB1, RFXANK, GRK3, CYP2B6, PIK3R1, ARR3, BLNK, SLC35A1, NR1I3, ABCC1, TNFSF10, STAT2, NUP98, ADA2,
SLC28A1, ZRSR2, PLK1, DNAJC21, SMN1, CEL, CTNNB1, DHDDS, CIITA, ABCC6, TOP1, NCOA5, CAMP, CSF3, FANCC, TP53, SLC45A2, ACKR1, SLCO1B1, ABCG2, ASXL1, BCL2, HTRA2, BRAF, TMTC3,
APEX1, RAB27A, FCGR3A, ESR1, CD79B, CGA, IL1B, KIT, TIMM50, WAS, SMN2, SELE, RPL18, TCIRG1, UGT1A7, DPYD, DKK3, ADK, RPS14, ABCC4, TCF3, MT1E, DAPK1, SLC17A5, CD19,
LOC100996763, LPIN2, FANCA, SMARCAL1, SLC28A3, TNFRSF10A, NOTCH2NLA, ABCB1, MBL2, IFNG, HLA-DRB1, MDM2, PML, UGT1A3, UGGT1, FANCD2, ALB, SAMD9L, CYP2C8, CPB1, SOCS3, IFNB1, CSF1, MSH6, JAK2,
SHBG, TET2, KAT6A, BTBD8, ERCC3, CHD2, RNF113A, CSF3R, CASP8, RPS15, RBSN, VIM, ERCC4, GSTM1, RPS7, GFI1, EIF2AK3, CASR, REV1, IGLL1, WIPF1, ABCC2, TNFRSF10C, MSN, IKBKG,
BTK, EIF6, TBL1XR1, TNFRSF4, MTHFR, BCHE, ABCG1, F2, GPSM3, TYMS, TERT, XPC, CCL2, NQO1, FOXC1, FANCI, SPG7, SEPTIN3, NABP1, VPS13B, EPO, DDX53, IRAK4, DDIT3, USB1,
ERCC5, MCPH1
